# CCNQ

Organism: Homo sapiens
Source: miEAA, miRTarBase mature

microRNAs (18):
hsa-miR-1205, hsa-miR-1228-3p, hsa-miR-1286, hsa-miR-181a-5p, hsa-miR-181b-5p, hsa-miR-181c-5p, hsa-miR-181d-5p, hsa-miR-1913, hsa-miR-324-3p, hsa-miR-4313, hsa-miR-4722-5p, hsa-miR-6752-3p, hsa-miR-6801-3p, hsa-miR-6802-3p, hsa-miR-6810-3p, hsa-miR-873-5p, hsa-miR-92a-3p, hsa-miR-92b-3p
